Organism: Homo sapiens
Source: Harmonizome dataset PhosphoSitePlus Phosphosite-Disease Associations
Set type: disease
Association: protein-disease associations where mutation of phosphosite on protein is implicated in disease
Measurement: association by literature curation

Genes (7):
- LEPR (leptin receptor)
- SRC (SRC proto-oncogene, non-receptor tyrosine kinase)
- ELK1 (ETS transcription factor ELK1)
- CASP8 (caspase 8)
- ELAVL1 (ELAV like RNA binding protein 1)
- STAT3 (signal transducer and activator of transcription 3)
- H3C1 (H3 clustered histone 1)

Set: colorectal carcinoma
disease cluster belonging to disease group cancer (Genetic Association Database)
